Kidney-L1-Intercalated
Homo sapiens, Enrichr library Azimuth 2023

Set type: marker genes of a cell type
Resource: https://azimuth.hubmapconsortium.org/

Genes (9):
- SLC4A9 (solute carrier family 4 member 9)
- ITGA6 (integrin subunit alpha 6)
- CLNK (cytokine dependent hematopoietic cell linker)
- ATP6V0D2 (ATPase H+ transporting V0 subunit d2)
- ATP6V1C2 (ATPase H+ transporting V1 subunit C2)
- GALNT17 (polypeptide N-acetylgalactosaminyltransferase 17)
- RHCG (Rh family C glycoprotein)
- IL18 (interleukin 18)
- KIT (KIT proto-oncogene, receptor tyrosine kinase)
